Organism: Caenorhabditis elegans
Source: Gene Ontology annotations
Aspect: biological process
Evidence codes: TAS traceable author statement

Genes annotated directly (1):
- unc-7 (Innexin;Innexin unc-7): involved in, TAS PMID:8707836

GO term: gap junction assembly
Assembly of gap junctions, which are found in most animal tissues, and serve as direct connections between the cytoplasms of adjacent cells. They provide open channels through the plasma membrane, allowing ions and small molecules (less than approximately a thousand daltons) to diffuse freely between neighboring cells, but preventing the passage of proteins and nucleic acids.
Identifier: GO:0016264
Parent terms: is a cell-cell junction assembly
